# transmembrane-ephrin receptor activity (GO:0005005)

Organism: Danio rerio
Source: FishEnrichr library GO Molecular Function 2018
Set type: genes annotated to a Gene Ontology molecular function

Genes (19):
- ephb4a (eph receptor B4a)
- ephb6 (eph receptor B6)
- epha2a (eph receptor A2 a)
- ephb3
- ephb2b (eph receptor B2b)
- LOC100329589 (ephrin type-A receptor 7)
- ek1 (eph-like kinase 1)
- epha4l (eph receptor A4, like)
- epha6 (eph receptor A6)
- ephb2a (eph receptor B2a)
- epha2b (eph receptor A2 b)
- epha3 (eph receptor A3)
- epha7 (eph receptor A7)
- ephb3a (eph receptor B3a)
- ephb1 (EPH receptor B1)
- epha8 (eph receptor A8)
- epha4a (eph receptor A4a)
- ephb4b (eph receptor B4b)
- epha4b (eph receptor A4b)
